Organism: Homo sapiens
Source: miEAA, GO Annotations indirect mature

microRNAs (48):
- hsa-miR-106a-5p
- hsa-miR-106b-5p
- hsa-miR-1234-3p
- hsa-miR-125a-3p
- hsa-miR-150-5p
- hsa-miR-17-5p
- hsa-miR-186-3p
- hsa-miR-18a-3p
- hsa-miR-1913
- hsa-miR-20a-5p
- hsa-miR-20b-5p
- hsa-miR-302a-3p
- hsa-miR-302b-3p
- hsa-miR-302c-3p
- hsa-miR-302d-3p
- hsa-miR-302e
- hsa-miR-324-3p
- hsa-miR-335-5p
- hsa-miR-372-3p
- hsa-miR-373-3p
- hsa-miR-3934-5p
- hsa-miR-4252
- hsa-miR-449b-3p
- hsa-miR-4691-3p
- hsa-miR-4707-3p
- hsa-miR-4731-5p
- hsa-miR-4793-3p
- hsa-miR-508-5p
- hsa-miR-5089-5p
- hsa-miR-512-3p
- hsa-miR-5186
- hsa-miR-519d-3p
- hsa-miR-520a-3p
- hsa-miR-520b-3p
- hsa-miR-520c-3p
- hsa-miR-520d-3p
- hsa-miR-520e-3p
- hsa-miR-520g-3p
- hsa-miR-520h
- hsa-miR-526b-3p
- hsa-miR-5589-5p
- hsa-miR-619-5p
- hsa-miR-6506-5p
- hsa-miR-6778-3p
- hsa-miR-7107-5p
- hsa-miR-764
- hsa-miR-7703
- hsa-miR-93-5p

microRNA set: lysophospholipid transport (GO:0051977)
